# microtubule-based process

Organism: Mus musculus
Source: miEAA, miRPathDB GO Biological process mature

microRNAs (8):
- mmu-miR-142a-5p
- mmu-miR-1932
- mmu-miR-206-3p
- mmu-miR-222-3p
- mmu-miR-450a-5p
- mmu-miR-466b-5p
- mmu-miR-466c-5p
- mmu-miR-466o-5p
